# histone H3K14 deacetylase activity, hydrolytic mechanism

Organism: Nakaseomyces glabratus CBS 138
Source: Gene Ontology annotations
Aspect: molecular function
Evidence codes: IEA electronic annotation

Catalysis of the reaction: histone H3 N6-acetyl-L-lysine (position 14) + H2O = histone H3 L-lysine (position 14) + acetate. This reaction represents the removal of an acetyl group from lysine at position 14 of the histone H3 protein.

Genes annotated directly (3):
- HDA1 (histone deacetylase HDA1): enables, IEA
- RPD3 (histone deacetylase RPD3): enables, IEA
- HST1 (HST1): enables, IEA

Identifier: GO:0031078
Synonyms: histone deacetylase activity (H3-K14 specific); histone H3-K14 deacetylase activity
Parent terms: is a histone H3K deacetylase activity; is a histone deacetylase activity, hydrolytic mechanism
